# positive regulation of glutamate receptor signaling pathway

Organism: Sus scrofa
Source: Gene Ontology annotations
Aspect: biological process
Evidence codes: IEA electronic annotation

Any process that activates or increases the frequency, rate or extent of glutamate receptor signaling pathway.

Genes annotated directly: involved in, IEA (4):
ADRB2, EPHB2, FOLH1B, PRNP

Identifier: GO:1900451
Synonyms: activation of glutamate signaling pathway; activation of glutamate signalling pathway; positive regulation of glutamate signaling pathway; positive regulation of glutamate signalling pathway; up regulation of glutamate receptor signaling pathway; up regulation of glutamate signaling pathway
Parent terms: is a positive regulation of signal transduction; is a regulation of glutamate receptor signaling pathway
Regulates: positively regulates glutamate receptor signaling pathway
